GO term: pericentriolar material
Species: Danio rerio
Database: Gene Ontology annotations
Description: A network of small fibers that surrounds the centrioles in cells; contains the microtubule nucleating activity of the centrosome.
Identifier: GO:0000242
Parent terms: is a cellular anatomical structure; part of centrosome
Aspect: cellular component
Evidence codes: IBA biological aspect of ancestor

Genes annotated directly (1):
- cep192 (centrosomal protein 192): is active in, IBA
